regulation of timing of cell differentiation (GO:0048505)
Drosophila melanogaster, FlyEnrichr library GO Biological Process GeneRIF

Set type: genes linked to the term through PubMed papers that mention both

Genes (20):
- lilli (lilliputian)
- tj (traffic jam)
- 192347
- zld (zelda)
- bel (belle)
- Arr2 (Arrestin 2)
- sim (single-minded)
- trc (tricornered)
- br (broad)
- EcR (Ecdysone receptor)
- how (held out wings)
- tll (tailless)
- wts (warts)
- ato (atonal)
- pros (prospero)
- Delta (delta)
- N (Notch)
- dap (dacapo)
- GstE14 (Glutathione S transferase E14)
- da (daughterless)
